# alpha-methylacyl-CoA racemase activity

Organism: Rattus norvegicus
Source: Gene Ontology annotations
Aspect: molecular function
Evidence codes: EXP inferred from experiment; IBA biological aspect of ancestor; IDA direct assay; IEA electronic annotation; ISO sequence orthology

Catalysis of the reaction: (2S)-2-methylacyl-CoA = (2R)-2-methylacyl-CoA.

Genes annotated directly (1):
- Amacr (alpha-methylacyl-CoA racemase): enables, IDA PMID:8020470; EXP PMID:9106621; IEA; IBA; 1 more

Identifier: GO:0008111
Parent terms: is a racemase and epimerase activity
